# CAGACGG

Organism: Mus musculus
Source: miEAA, miRBase Seed family mature

microRNAs (1):
mmu-miR-12184-3p
